cataract 42
Rattus norvegicus, Rat Genome Database disease ontology annotations

A cataract that has material basis in heterozygous mutation in the CRYBA2 gene on chromosome 2q35.

Identifier: DOID:0110237
Synonyms: CRYBA2-RELATED CONDITION
Parent terms: is a autosomal dominant disease; is a cataract
Evidence codes: ISO sequence orthology

Genes annotated directly (1):
- Cryba2 (crystallin, beta A2): ISO from OMIM; ISO from ClinVar PMID:25741868
